Organism: Danio rerio
Source: ZFIN single-gene phenotypes, by affected structure or process
Aspect: biological process

Genes whose perturbation gives this phenotype (3):
- gnrh2 (gonadotropin releasing hormone 2): (increased occurrence) gnrh2<zf3139/zf3139> ZDB-PUB-190406-19
- otx2b (orthodenticle homeobox 2b): (decreased process quality) otx2b<hu3625/hu3625> (AB) ZDB-PUB-200422-89
- snap29 (synaptosome associated protein 29): (disrupted) snap29<sa13359/sa13359> ZDB-PUB-190206-10

Phenotype: larval feeding behavior
Feeding behavior in a larval (immature) organism.
Identifier: GO:0030536
Synonyms: larval feeding behaviour
Parent terms: is a feeding behavior; is a larval behavior
